# glutathione synthetase deficiency

Organism: Drosophila melanogaster
Source: Alliance of Genome Resources disease annotations
Evidence codes: IEA electronic annotation

An amino acid metabolic disorder characterized by the lack of glutathione production.

Associated genes (2):
- Gss2 (Glutathione synthetase 2): implicated via orthology, IEA based on GSS (Hsa)
- Gss1 (Glutathione synthetase 1): implicated via orthology, IEA based on GSS (Hsa)

Identifier: DOID:0080699
Synonyms: deficiency of glutathione synthase; deficiency of glutathione synthetase; GSSD; INHERITED GLUTATHIONE SYNTHETASE DEFICIENCY; pyroglutamic acidemia; pyroglutamic aciduria
Parent terms: is a amino acid metabolic disorder
Child terms with annotated genes: glutathione synthetase deficiency with 5-oxoprolinuria (2); congenital nonspherocytic hemolytic anemia 6 (2)
